microRNA set: NONHSAG002672
Species: Homo sapiens
Database: miEAA, NPInter precursor

microRNAs (1):
hsa-mir-320a
